Organism: Homo sapiens
Source: Harmonizome dataset HMDB Metabolites of Enzymes
Set type: metabolite
Association: protein-metabolite associations by manual literature curation
Measurement: association by literature curation

Genes (34):
APOA1, APOA4, APOA5, APOB, APOC3, APOE, CD36, CEL, CES1, CETP, CPT1A, CPT1B, CPT2, DGAT1, DGAT2, LIPA, LIPC, LIPE, LIPF, LIPG, LPL, MGLL, MOGAT1, MOGAT2, MOGAT3,
MTTP, P4HB, PLB1, PNLIP, PNLIPRP1, PNLIPRP2, PNPLA3, PNPLA4, SLC27A1

Set: TG(14:0/18:3(6Z,9Z,12Z)/20:4(8Z,11Z,14Z,17Z))
Link: http://www.hmdb.ca/metabolites/HMDB42566
